Organism: Drosophila melanogaster
Source: TFLink, small-scale evidence

Targets (9):
- ush (u-shaped): electrophoretic mobility shift assay [REDfly]; PMID 20965965, 16730345
- Adhr (Adh-related): inferred by curator [ORegAnno]; PMID 8187633, 26578589
- Hand (hand): electrophoretic mobility shift assay [REDfly]; PMID 15975941, 20965965
- CecA1 (Cecropin A1): electrophoretic mobility shift assay [REDfly]; PMID 9092634, 20965965, 10406806, 14731391
- Yp1 (Yolk protein 1): DNase I footprinting,inferred by curator [ORegAnno,REDfly]; PMID 20965965, 26578589, 8524261
- Mtk (Metchnikowin): electrophoretic mobility shift assay [REDfly]; PMID 20965965, 14731391
- Fbp1 (Fat body protein 1): DNase I footprinting,inferred by curator [ORegAnno,REDfly]; PMID 20965965, 10409761, 26578589
- eater (eater): electrophoretic mobility shift assay [REDfly]; PMID 21809435, 20965965
- lz (lozenge): electrophoretic mobility shift assay [REDfly]; PMID 17418114, 20965965

Transcription factor: srp (serpent)
